GO term: regulation of osteoblast differentiation
Species: Xenopus laevis
Database: Gene Ontology annotations
Description: Any process that modulates the frequency, rate or extent of osteoblast differentiation.
Identifier: GO:0045667
Parent terms: is a regulation of cell differentiation
Regulates: regulates osteoblast differentiation
Child terms with annotated genes: negative regulation of osteoblast differentiation (3); positive regulation of osteoblast differentiation (1)
Aspect: biological process
Evidence codes: IEA electronic annotation; ISS sequence or structural similarity

Genes annotated directly (4):
- ucma.L (upper zone of growth plate and cartilage matrix associated L homeolog): acts upstream of or within, IEA
- rest.L (RE1 silencing transcription factor L homeolog): acts upstream of or within, ISS
- ucma.S (upper zone of growth plate and cartilage matrix associated S homeolog): acts upstream of or within, IEA
- rest.S (RE1 silencing transcription factor S homeolog): acts upstream of or within, ISS

Further genes annotated to more specific terms (4):
- runx2.L (RUNX family transcription factor 2 L homeolog)
- sox9.S (SRY-box 9 S homeolog)
- tmem53.L (transmembrane protein 53 L homeolog)
- tmem53.S (transmembrane protein 53 S homeolog)
